Generic Transcription Pathway
Homo sapiens, Harmonizome dataset Reactome Pathways 2024

Link: https://reactome.org/PathwayBrowser/#/R-HSA-212436
Set type: pathway
Association: protein-pathway associations from curated pathways
Measurement: association by literature curation

Genes (1201):
ZNF398 CCNG2 ZNF41 AR ZNF668 KMT2D ZNF627 ATM RBPJ POLR2H PF4 TTC5 ZNF586 MAPK3 STUB1 IL2 ZNF268 ZNF20 ZNF37A ZNF732 CUL1 INS ZNF420 CITED4 GRIA2
ZNF792 H2AZ2 ANAPC2 CNOT9 ZNF416 ZNF750 ZNF441 ARNT PPP1R13B NFYB ZNF257 RPA2 PPM1D MRE11 ZNF621 E2F5 E2F7 ZNF804B RAD51 ZNF486 PSMD7 PSMA7 MDC1 ZNF611 THBS1
STEAP3 AKT3 DYRK2 CITED2 KIT RPTOR TFAP2A TBP ZNF490 COX8C AKT2 RAD1 WDR5 POU4F2 ZNF514 ZNF564 FURIN H2AC6 ZNF699 TBX5 ZFP28 LAMTOR1 MAPKAP1 PINK1 TRIM28
GATAD2B ZNF543 PSMB7 ZNF740 RFC4 ZNF124 LDB1 GTF2F2 GADD45A KDM5B BID HUS1 CASP2 PSMD14 PRKAA1 CCND2 ARID2 PSMC6 ZNF688 NR1H3 H2BC17 RB1 JUNB RING1 RHNO1
ZNF212 ELOC PSMA6 TAF11 SUPT5H FANCD2 ZNF383 MED30 TEAD2 OPRM1 E2F8 ZKSCAN7 ZNF548 WWOX RABGGTA ZNF273 LBR MED20 GPRIN1 SCMH1 PSMA3 PIP4K2B HDAC9 ZNF324B ZNF227
RBM14 ZNF25 H2BC1 ELOB ZNF23 ZNF561 H2AC7 OCLN PTPN1 PCGF6 ING5 ZNF470 ZNF446 MED8 ZNF436 ZFP14 EHMT2 ZNF215 MEN1 ZNF317 ZNF45 ZNF112 ZNF343 TAF1L PRKAA2
LAMTOR5 CTSL FANCI CREB1 ZNF200 TPX2 TRIM33 SST ZNF440 ATRIP NPAS4 RMI1 NR4A3 MLST8 CDK8 ZNF582 ERCC2 CNOT10 SGK1 H2BC5 ZNF547 MNAT1 RBFOX3 COX5A SMARCD3
YWHAE ZNF546 H2AC18 SESN2 CBFB ZNF589 ZNF727 ZNF208 TAF9B BAX CCNB1 RNF34 RBBP7 ZNF75A TXN PLXNA4 TEAD1 AIFM2 ZFP2 COX6B1 PARP1 LAMTOR4 CDK4 MYBL2 SNW1
ANAPC10 KRAS PLAGL1 RFC3 H2AC20 CAMK2D CSF1R TNFRSF10D H2BC26 ZNF160 H3C8 CTSV MED1 NR6A1 DDIT3 ZNF484 MAMLD1 ZNF382 PSMD1 REST SYT10 SOX9 H2AJ KMT5A ZNF563
ZNF726 MYC RET POLR2L NPY TAF12 MEF2C SKI IHH CRH ZNF354B CDKN1B PBRM1 UBE2D1 DLL1 CTDP1 ZNF777 PRMT5 GATA1 ZNF496 ZNF703 PRKCQ CCNA1 PCNA ZNF710
COX6A2 ZNF267 SCO2 HDAC2 PERP MDM2 TP63 PIDD1 ZNF705D NR0B2 UBE2I RBL1 ZFHX3 POLR2G SIN3B ABL1 COX5B PPP2R5C SKP2 AGO3 ZNF665 MED23 CASP10 PHF20 NR0B1
TFDP1 NR1I3 DPY30 ADRM1 POLR2I H2AC4 MET ZNF248 ZNF331 BGLAP CDK7 ZNF133 SOCS4 PMS2 ZNF141 SOX2 RHEB ZNF552 ZNF354C TAL1 HDAC8 SMURF2 TRIM63 ZNF793 TCF3
NR4A1 TSC2 TBL1XR1 RARA RRAGC GATA4 CNOT8 GATA3 ZNF660 NOTCH2 ZNF619 ZNF620 ZNF333 ELF2 EZH2 TNFRSF10B NR5A1 SEM1 CDK2 UBA52 PRKAG1 RPA3 PLK2 ZNF565 ZNF641
ZNF597 RGCC ZNF418 SLC38A9 ZNF775 SMAD3 RAD9B KLF4 ZNF221 HAND2 ERBB2 ELOA2 H2BC14 ZNF689 ZNF473 CBX5 ZNF567 NR2C2 CDKN2B HEY1 TWIST1 CDKN1A MAML3 ZNF729 NR2F6
PRDX1 ZNF595 ZNF738 BMP2 PSMA5 ZNF705A CHD3 E2F6 ATF2 NFE2 YAF2 ESRRG FAS CCNT1 ZNF772 ZNF19 ZNF770 BRIP1 SSRP1 ZNF431 YBX1 ZNF34 ATXN3 NR3C2 KAT6A
ZNF706 RFFL ZNF71 BANP UBE2S SETD9 ZNF461 YWHAQ MBD3 H2BC12 GLI2 IGFBP1 PCGF5 TAF6 ZNF696 ZKSCAN8 RORB PSMD12 NFATC2 TNFRSF10A ZNF569 ZNF839 PSMB4 NFKB1 NPM1
MED25 ZIK1 CDK6 COX7C SMARCB1 BMAL1 IQSEC3 CSNK2A1 SATB2 ZNF704 HDAC11 ZNF791 LAMTOR2 MYB TP53 YAP1 ZNF311 HSPD1 RNF2 ESRRB ZNF718 USP9X L3MBTL2 ARID1A BIRC5
FKBP5 PHC2 PSMC2 CASP6 CTSK USP2 TP53RK ZFP1 GPAM ZNF100 CDC23 EED SUZ12 ZNF304 ZNF224 CAV1 HTT RABGGTB POLR2E MGA ZNF776 KCTD6 ZNF730 TXNIP CDK12
POLR2C SOCS3 CDC27 ZNF529 AKT1 GATA2 PSMC4 ZNF599 CNOT6 IGFBP3 CGA PPARA ZNF697 ESR2 RXRA ZNF479 PSMB6 ITCH GTF2H1 BCL2L11 ZFP37 PPARD ZNF875 KAT5 ZNF664
ZNF786 CYCS H2BC11 ZNF417 ZNF551 HDAC4 ZNF99 ZNF559 LEF1 ZNF235 ZNF184 H2BC21 PSMB1 SREBF1 ZNF140 TFAP2D L3MBTL1 NOTCH4 CITED1 CHM H2AC14 PRELID1 BRCA1 IL3 TAF5
NEDD4L NR1I2 TP53AIP1 ZNF225 NUAK1 RRAGA MEAF6 ZNF624 ZNF521 ZNF266 H2BC13 MED31 BRPF1 CCND1 EP300 ZNF324 KCNIP3 ZNF430 SESN1 AGRP MAML2 ZNF432 SMYD2 PITX2 CDK1
GPX2 RRAGD PLK3 RUNX2 NR2C2AP MSH2 ESRRA GLI3 BTG1 ZNF33B PHC1 SP1 LGALS3 PSMC3 ELOA PMAIP1 ZSCAN25 ZNF711 RAD50 CDKN2A DEK ZNF746 YWHAG THRB ACTL6A
DLX5 ZNF677 GSR NCOR2 ANAPC16 CAMK4 ZNF263 SPI1 COX8A NR2F1 SRF ZNF211 PRKAB1 ZNF554 CDC7 H2AX AURKA ZNF573 ZNF10 ZNF550 HDAC10 ZNF234 ZNF749 SP7 MED15
NR1D2 RXRB CTLA4 PML ZNF14 MED12 ZNF669 ZNF616 EXO1 ZNF691 TNRC6C ZNF517 PSMD3 ZNF615 UCMA CBX4 AXIN1 TRPC3 ZNF439 CPAP ZNF571 ZNF18 NR2E1 ZNF610 ELF1
LIFR IL6 ZNF135 TWIST2 NELFE ITGAL PIN1 JAG1 ZNF700 ZNF443 NCOR1 MTA2 ZNF101 NR4A2 ZNF3 ZNF764 ZNF716 SKIL FOXO6 NAMPT PPARGC1A GLS ZNF253 ZNF175 WWP1
ZNF584 EPC1 FOXO1 ZNF555 CNOT6L E2F1 ZNF287 PSMD8 PRELID3A GTF2H5 SMURF1 ZNF79 ZNF675 TP53BP2 POLR2F PTPN4 KAT2B ZNF549 TNRC6A SMAD4 NR2C1 THRA ZNF724 CNOT11 GP1BA
ZNF43 ZNF385A CDK9 SMARCC1 MAX MED17 ZNF540 ZNF709 TOPBP1 TFAP2B DGCR8 NOTCH1 ZNF649 GEM ZNF205 RYBP NOP2 ZNF558 ZNF189 GAD2 H2BC4 CNOT3 ZNF680 PRKAB2 GPI
ZNF679 ZNF480 SPP1 KRABD5 CRADD JMY PSMA1 PSMC5 VENTX YWHAB MAPK11 BBC3 ZNF394 COX4I1 ATP1B4 AGO2 ZNF347 ZNF684 COX6B2 CBX8 TAF9 POLR2D PRR5 ZNF506 ZNF692
NR1H4 ZFP30 FOXO3 ZNF114 ZNF230 CCNT2 ZNF28 ZNF596 GTF2F1 SMARCD1 RORA LAMTOR3 ZNF682 ZNF790 SMARCC2 COL1A1 SUPT4H1 CNOT4 ZNF77 TMEM219 ZFP90 NPPA ITGA2B H2BC12L RBBP8
FBXO32 CNOT12 MED13 PRDX6 PSMD11 FZR1 YES1 PHC3 TOP3A SMARCE1 GSK3B GPS2 JUN TAF15 ZNF264 RFC2 ESR1 ZNF761 RRAGB TAF1 ZNF180 PCK1 ZNF773 PRDX2 ANAPC7
NLRC4 ZNF577 ZNF493 PPARG RBBP4 MMP13 ZNF713 DDIT4 RETN ANAPC1 ZNF714 MED26 PRKAG3 PPP2R1B ZNF735 H2BC3 CDC25C TEAD4 SKP1 ZNF256 UBC SESN3 GAD1 HNF4G MLH1
RBBP5 MED16 ZNF169 CR1 ZNF354A CNOT1 ZNF662 ZNF226 CDC16 BRPF3 CCNA2 ZNF302 PSMA4 SETD1B MAF AUTS2 SFN ZNF334 CEBPB RPA1 CDK5 PVALB CCNC TGFB1 ZNF12
ZNF92 TXNRD1 TAF4 HEY2 TP53INP1 ZNF415 PPP1R13L DDB2 CARM1 PPP2R1A RNF111 COX7A2 BRD7 ZNF337 ZNF468 YWHAH ZNF254 COX4I2 SRC COX6A1 ZNF658 MED4 MED27 TFDP2 TNFRSF18
YEATS4 TCF12 ZNF705G HDAC6 BDNF NELFCD PDPK1 ZNF774 UBE2D3 BRD1 CCNG1 ZNF676 XPO1 G6PC1 MSX2 GLS2 KCTD15 CTNNB1 BCL2L14 BRD2 ZNF425 HIGD1C CAT SUMO1 RRM2B
CDK5R1 PGR VEGFA TBL1X HIPK2 ZNF445 PSMD2 KMT2B GATAD2A RBFOX1 UXT NKX3-2 CHEK1 TSC1 TAF2 ZKSCAN5 TGIF1 HDAC5 CAMK2B RRM2 WWTR1 TCEA1 ZNF492 TEAD3 MYL9
TAF10 KRABD3 CBX3 ITGBL1 RARG ARNT2 UBB ZNF197 RPS27A ZNF528 ZNF274 ZNF585A PSMD6 ZNF557 MECP2 RFC5 COXFA4 TAF13 MDM4 ZNF213 ZNF614 PIP4K2A FOXP3 MAML1 ZKSCAN4
COX7B SERPINB13 RBX1 TCF7 ZNF717 CNOT7 SMAD1 RAD17 YY1 ZNF138 CCNE1 BLM MAPK14 PSMD13 TNFRSF10C ZNF510 NKX2-5 ZKSCAN1 ELL AGO1 LMO1 CNOT2 ZIM3 ZNF667 RXRG
ZNF707 ZSCAN32 AGO4 ZNF250 ZNF429 POU4F1 ANAPC5 ZNF570 TCF7L1 ING2 ZNF606 IL2RA SMARCD2 SLC2A3 ZNF747 PSMB2 ZNF566 USP7 NELFB CALM1 TAF7 G6PD PCBP4 SMAD2 TP53I3
ZNF2 H4C1 HDAC3 NR2E3 PIP4K2C BARD1 TFAP2E ZFP69B NR5A2 BLK CAMK2A MAP2K6 DLX6 ANAPC15 ZNF483 RAD9A CSNK2B ZKSCAN3 NRBP1 STK11 RAD51D ZNF556 LMO2 WRN CREBBP
ZNF222 TGIF2 ZNF154 ZNF670 ZNF70 ZNF605 NOTCH3 CCNH ZNF655 ZNF736 CBX2 FOS PPP2CA SMARCA4 RUNX1 POMC NFYC POLR2K CAMK2G DAXX TP73 MOBP GTF2H3 TFAP2C CHEK2
HIPK1 PCGF2 HES1 ZNF671 ARID3A CSNK2A2 HDAC7 MED7 ZNF799 ZNF195 PRDM7 ZNF282 ZNF585B ITGA5 ZNF75D ZNF26 KAT2A SUPT16H H2BC9 SMAD7 PSMB5 GTF2H2 ZNF426 ATAD2 ARID1B
FANCC SMAD6 GAMT ZNF568 GRIN2A PPARGC1B TIGAR NR3C1 PRKCB POLR2A FOXG1 ZNF233 DNA2 PRKAG2 ZNF613 AURKB POLR2B PRMT1 ZNF544 SERPINE1 TGFA MOV10 SETD1A TJP1 RMI2
ABCA6 APAF1 GCK KRABD4 PIP4P1 NR1H2 CDC26 IRAK1 ZNF721 COX7A1 RARB CCN2 RORC E2F4 MED10 ZFP69 ZNF454 CGB3 ZNF737 ZNF600 ZNF30 ZIM2 COX7A2L PPP2CB ZNF485
FASLG EHMT1 ZNF562 TRIAP1 TAF4B NELFA ZNF460 ZNF785 ZNF286A PRMT6 ZNF300 HIVEP3 CCNE2 ZNF350 ZNF708 H3-3A ZNF560 TAF7L PSMB3 ZNF214 ZNF433 TNRC6B ZNF583 MED6 NDRG1
NRBF2 BMI1 ZNF285 ZNF202 KMT2A SIN3A SMARCA2 KCTD1 ZNF74 ZNF17 RSPO3 PSMC1 NFYA ZNF500 UBE2C KMT2C ZNF771 UBE2E1 ACTL6B MTOR PPM1A TCF7L2 SOD2 APOE HDAC1
SIRT1 CCNK PAX5 FOXO4 PRKACA PTPN11 RELA ZNF678 RUNX3 SIRT3 CHD4 PRDM1 MAPK1 ZNF471 VDR TAF3 BCL6 RBL2 ZNF223 CASP1 ANAPC11 PSMA2 ZNF136 CDK13 ATR
H2AB1 BTG2 ZNF320 ITGA4 ZNF626 ZNF157 GRIN2B ZNF519 NBN ZNF778 ANAPC4 ASH2L EGFR ZNF442 COL1A2 IFNG RICTOR CBX6 ZNF419 BNIP3L MAGED1 H2BC15 HNF4A CCND3 ZNF33A
NOC2L CLDN5 ZNF860 ZNF587 ERCC3 MED14 ZNF625 PTEN GTF2H4 MAPKAPK5 ZNF155 ZNF607 NR1D1 COX6C ZNF681 ZNF782 STAT1 POLR2J ZFPM1 MED24 OPRK1 YWHAZ ZNF530 H3C15 ZNF701
MSTN
